Organism: Homo sapiens
Source: miEAA, NPInter precursor

microRNAs (2):
- hsa-mir-24-1
- hsa-mir-6838

microRNA set: C1orf159
